Organism: Schizosaccharomyces pombe
Source: PomBase single-locus phenotype annotations

Genes whose perturbation gives this phenotype (1):
- mei4 (DNA-binding forkhead transcription factor, meiotic Mei4): mei4delta (deletion, Other) PMID:24569997

Phenotype: decreased RNA level during cellular response to copper ion during meiotic cell cycle
A cell phenotype in which the amount of RNA measured in a cell during a cellular response to copper ions is lower than normal during the meiotic cell cycle. Total RNA or a specific RNA may be affected.
Identifier: FYPO:0006145
Synonyms: decreased RNA level during cellular response to copper during meiotic cell cycle; decreased transcript level during cellular response to copper ion during meiotic cell cycle; reduced RNA level during cellular response to copper ion during meiotic cell cycle
Parent terms: is a decreased RNA level during meiotic cell cycle
